# Popliteal pterygium syndrome lethal type

Organism: Homo sapiens
Source: Enrichr library Rare Diseases AutoRIF ARCHS4 Predictions
Set type: genes associated with a disease
Resource: https://amp.pharm.mssm.edu/geneshot/

Genes (200):
ABCA12, ADAM15, ADAR, ADGRF4, AHNAK2, ALOXE3, ALS2CL, ANXA11, ANXA8, ANXA8L1, AP5B1, AQP3, ARAP1, ARHGAP27, ARHGEF5, ATP11B, BAIAP2L1, BNC1, C1orf116, C22orf23, CALML3, CALML5, CAPN1, CAPNS2, CAST,
CBLC, CDC42BPG, CDH3, CDSN, CELSR1, CERS3, CLCA2, CLDN1, CLTB, CMTR1, CNOT12, COL17A1, COL7A1, CRYBG1, CST6, CSTA, CWH43, CYTH1, DIAPH1, DMKN, DNM2, DSC2, DSC3, DSG1, DSG3,
DSP, DTX3L, DUOXA1, DUSP7, EHBP1L1, EHF, ELF4, ELMO3, EVPL, F11R, FAM120A, FAT2, FERMT1, FGFBP1, FLII, FOXN1, FXYD3, GAK, GALNT3, GJB2, GJB3, GJB4, GJB5, GJB6, GPR87,
GRHL3, HAS3, HELZ2, HLA-A, HR, IFFO2, IL20RB, IQGAP1, IRF6, ISY1-RAB43, ITGB4, ITGB6, ITPKC, ITPR3, IVL, JAG2, JUP, KCTD11, KDM2A, KDM5C, KHNYN, KIAA0040, KLF5, KLK5, KLK7,
KRT14, KRT15, KRT16, KRT17, KRT5, KRT6A, KRT6B, KRT75, LAD1, LAMA3, LAMB3, LAMC2, LGALS7, LGALS7B, LIMK2, LRP10, LYPD3, MARK2, MBD2, MICALL1, MINK1, MOGS, MST1R, MX1, MYH9,
N4BP1, NADK, NBEAL2, NECTIN1, NFKB1, NFKB2, NLRC5, NOD2, NOP9, OAS1, OAS2, OAS3, OGFR, PARP10, PARP12, PARP14, PERP, PGLYRP3, PI4K2B, PKP1, PKP3, PLCH2, PLEKHG3, PNLIPRP3, PPL,
PTHLH, PXN, RAB25, RAB35, RNF19B, RNF213, RPS6KA1, RPS6KA4, RXRA, S100A11, S100A14, SACK1B, SACK1G, SACK1H, SAMD9, SBNO2, SDC1, SEMA4B, SERINC2, SERPINB13, SERPINB5, SFN, SH3BP1, SLFN5, SLK,
SP1, SPINT1, STAT3, STAT6, STK24, TACSTD2, TAP1, TCF20, TGM1, TICAM1, TINAGL1, TMBIM1, TNS4, TP63, TRAPPC10, TRIM25, TRIM29, TYK2, UBE3C, UNC93B1, UPF1, VASP, ZC3H12A, ZDHHC5, ZNF750
